Organism: Homo sapiens
Source: Harmonizome dataset PFOCR Pathway Figure Associations 2023
Set type: pathway

Genes (14):
ATF1, ATF2, ATF4, CD74, CREM, GHR, HLA-DPA1, HLA-DPB1, JUNB, JUND, KIF2A, NPY, PDX1, WTAP

Gene set: PMC2628394__F16
Biological network representing the bipolar disorder p-value ranking (Pathway Figure Optical Character Recognition, )
Study: PMC2628394
Link: https://pfocr.wikipathways.org/figures/PMC2628394__F16.html
